Structure: adult prothoracic leg nerve
Species: Drosophila melanogaster
Database: Alliance of Genome Resources curated wild-type expression
Description: A nerve that carries a mix of motor and sensory fibers from the prothoracic leg to the adult prothoracic neuromere (Power, 1948; Court et al., 2020). Each nerve extends laterally and slightly anteriorly from a slight swelling at the lower anterior corner of the ventral-anterior region of the prothoracic neuromere (Power, 1948; Court et al., 2020).
Identifier: FBbt:00007657
Synonyms: first leg nerve; first ventral nerve; PLN; ProLN; T1LN; VNv1
Parent terms: is a prothoracic nerve; is a adult leg nerve; part of adult prothoracic segment; part of adult peripheral nervous system

Genes expressed here (1):
- dsx (doublesex): (adult stage, in situ reporter) PMID:24991959
